Phenotype: decreased cranium length
Species: Mus musculus
Database: Mouse Genome Informatics, Mammalian Phenotype annotations of single-gene genotypes
Description: having a decreased dorsal-to-ventral distance of the cranium
Identifier: MP:0011862
Parent terms: is a abnormal cranium size

Genes whose perturbation gives this phenotype (24):
- Sox9 (SRY (sex determining region Y)-box 9): Sox9<Bbfc>/Sox9<+> PMID:26234751
- Fgfr2 (fibroblast growth factor receptor 2): Fgfr2<tm3.1Cxd>/Fgfr2<+> PMID:18242159
- Alx1 (ALX homeobox 1): Alx1<tm1Crm>/Alx1<tm1Crm> PMID:8673125
- Ddx10 (DEAD box helicase 10): Ddx10<m1J>/Ddx10<m1J> PMID:26234751
- Rdns: Rdns/Rdns<+> PMID:26234751
- Bbs5 (Bardet-Biedl syndrome 5): Bbs5<tm1a(EUCOMM)Wtsi>/Bbs5<tm1a(EUCOMM)Wtsi> PMID:33560420
- Pfas (phosphoribosylformylglycinamidine synthase (FGAR amidotransferase)): Pfas<Sofa>/Pfas<+> PMID:26234751; Pfas<Sofa-2J>/Pfas<+> PMID:26234751; Pfas<Sofa-3J>/Pfas<+> PMID:26234751; 2 more
- Smoc2 (SPARC related modular calcium binding 2): Smoc2<tm1.1(KOMP)Vlcg>/Smoc2<tm1.1(KOMP)Vlcg> PMID:28552356
- Pappa2 (pappalysin 2): Pappa2<tm1.1Jkcs>/Pappa2<tm1.1Jkcs> PMID:23457539
- Cpap (centrosome assembly and centriole elongation protein): Cpap<tm1a(EUCOMM)Wtsi>/Cpap<tm1a(EUCOMM)Wtsi> PMID:23166506
- Lztr1 (leucine-zipper-like transcriptional regulator, 1): Lztr1<em2Tumg>/Lztr1<+> PMID:39352760
- Ptpn11 (protein tyrosine phosphatase, non-receptor type 11): Ptpn11<tm1.1Ics>/Ptpn11<+> PMID:25288766
- Rpl5 (ribosomal protein L5): Rpl5<Skax23-Jus>/Rpl5<+> PMID:34464976
- Ogt (O-linked N-acetylglucosamine (GlcNAc) transferase (UDP-N-acetylglucosamine:polypeptide-N-acetylglucosaminyl transferase)): Ogt<em1Dvaa>/Y PMID:38566589
- Map2k1 (mitogen-activated protein kinase kinase 1): Map2k1<tm2.1Chrn>/Map2k1<tm1.1Chrn> PMID:29590634
- Hmga2 (high mobility group AT-hook 2): Hmga2<em1Sson>/Hmga2<em1Sson> PMID:34878116
- Fgfr3 (fibroblast growth factor receptor 3): Fgfr3<tm3.1Llm>/Fgfr3<+> PMID:37345656
- Npr2 (natriuretic peptide receptor 2): Npr2<cn>/Npr2<cn> PMID:5713631
- Mmp14 (matrix metallopeptidase 14 (membrane-inserted)): Mmp14<tm1Hbh>/Mmp14<tm1Hbh> PMID:18022611
- Dym (dymeclin): Dym<Gt(GTR1.3)1Rul>/Dym<Gt(GTR1.3)1Rul> PMID:18852472
- Rps6ka3 (ribosomal protein S6 kinase A3): Rps6ka3<tm1.1Kry>/Y PMID:24416220
- Bmp5 (bone morphogenetic protein 5): Bmp5<cfe-se7J>/Bmp5<cfe-se7J> PMID:26234751
- Mmp16 (matrix metallopeptidase 16): Mmp16<tm1Khol>/Mmp16<tm1Khol> PMID:18022611; Mmp16<tm1Khol>/Mmp16<+> PMID:18022611
- Kras (Kras proto-oncogene, GTPase): Kras<tm4.1Bbd>/Kras<tm4.1Bbd> PMID:25359213
